Organism: Homo sapiens
Source: Harmonizome dataset GO Biological Process Annotations 2025
Set type: biological process
Association: gene-biological process associations from curated gene annotations
Measurement: association by literature curation

Genes (7):
- CDH2 (cadherin 2)
- NLGN1 (neuroligin 1)
- NRXN1 (neurexin 1)
- SYN1 (synapsin I)
- SYN2 (synapsin II)
- SYN3 (synapsin III)
- SYNDIG1 (synapse differentiation inducing 1)

Gene set: synaptic vesicle clustering
The process that results in grouping synaptic vesicles, prior to release, at a specialized patch of the presynaptic membrane referred to as the active zone. (Gene Ontology, GO_0097091)
Link: http://amigo.geneontology.org/amigo/term/GO:0097091
